# SW1783

Organism: Homo sapiens
Source: Harmonizome dataset CCLE Cell Line Gene Mutation Profiles
Set type: cell line
Association: gene-cell line associations by mutation of gene in cell line
Measurement: gene mutation by hybrid capture sequencing

disease: astrocytoma (Cell Line Ontology, CLO_0009191)

Genes (120):
- ADAM17 (ADAM metallopeptidase domain 17)
- ADAM28 (ADAM metallopeptidase domain 28)
- ADAM29 (ADAM metallopeptidase domain 29)
- ADCK2 (aarF domain containing kinase 2)
- ADGRG4 (adhesion G protein-coupled receptor G4)
- AGAP2 (ArfGAP with GTPase domain, ankyrin repeat and PH domain 2)
- AKAP12 (A-kinase anchoring protein 12)
- ALPK2 (alpha kinase 2)
- AXIN1 (axin 1)
- B3GALT6 (beta-1,3-galactosyltransferase 6)
- BCR (BCR activator of RhoGEF and GTPase)
- BIK (BCL2 interacting killer)
- BIRC6 (baculoviral IAP repeat containing 6)
- BLNK (B cell linker)
- BRD3 (bromodomain containing 3)
- CARD9 (caspase recruitment domain family member 9)
- CDK11B (cyclin dependent kinase 11B)
- CDK18 (cyclin dependent kinase 18)
- CDK20 (cyclin dependent kinase 20)
- CEP43 (centrosomal protein 43)
- CHD5 (chromodomain helicase DNA binding protein 5)
- CHIC2 (cysteine rich hydrophobic domain 2)
- CHRNA5 (cholinergic receptor nicotinic alpha 5 subunit)
- CIC (capicua transcriptional repressor)
- CLTCL1 (clathrin heavy chain like 1)
- CTBP2 (C-terminal binding protein 2)
- CUBN (cubilin)
- DACH1 (dachshund family transcription factor 1)
- DDR1 (discoidin domain receptor tyrosine kinase 1)
- DDR2 (discoidin domain receptor tyrosine kinase 2)
- DGKB (diacylglycerol kinase beta)
- DIP2C (DIP2 acetate--CoA ligase C (putative))
- DRD2 (dopamine receptor D2)
- EDN1 (endothelin 1)
- EP300 (EP300 lysine acetyltransferase)
- EPHA6 (EPH receptor A6)
- EPHB6 (EPH receptor B6)
- ERG (ETS transcription factor ERG)
- ETV1 (ETS variant transcription factor 1)
- FANCM (FA complementation group M)
- FBN2 (fibrillin 2)
- FGFR1 (fibroblast growth factor receptor 1)
- FGR (FGR proto-oncogene, Src family tyrosine kinase)
- FLI1 (Fli-1 proto-oncogene, ETS transcription factor)
- FMN2 (formin 2)
- GATA1 (GATA binding protein 1)
- GNAS (GNAS complex locus)
- GRIA3 (glutamate ionotropic receptor AMPA type subunit 3)
- GRIK1 (glutamate ionotropic receptor kainate type subunit 1)
- GUCY2C (guanylate cyclase 2C)
- HDAC4 (histone deacetylase 4)
- HECW1 (HECT, C2 and WW domain containing E3 ubiquitin protein ligase 1)
- HIPK3 (homeodomain interacting protein kinase 3)
- HNF1A (HNF1 homeobox A)
- ILK (integrin linked kinase)
- INHBA (inhibin subunit beta A)
- INSR (insulin receptor)
- ITGB4 (integrin subunit beta 4)
- ITPR2 (inositol 1,4,5-trisphosphate receptor type 2)
- KLK7 (kallikrein related peptidase 7)
- LRP1B (LDL receptor related protein 1B)
- LRP2 (LDL receptor related protein 2)
- LRRK1 (leucine rich repeat kinase 1)
- MAML3 (mastermind like transcriptional coactivator 3)
- MAP3K1 (mitogen-activated protein kinase kinase kinase 1)
- MAP3K14 (mitogen-activated protein kinase kinase kinase 14)
- MAP3K9 (mitogen-activated protein kinase kinase kinase 9)
- MAPKAPK3 (MAPK activated protein kinase 3)
- MCL1 (MCL1 apoptosis regulator, BCL2 family member)
- MITF (melanocyte inducing transcription factor)
- MLLT6 (MLLT6, PHD finger containing)
- MSH2 (mutS homolog 2)
- MSH3 (mutS homolog 3)
- MTCL1 (microtubule crosslinking factor 1)
- MYO18B (myosin XVIIIB)
- NCAM1 (neural cell adhesion molecule 1)
- NEK3 (NIMA related kinase 3)
- NF1 (neurofibromin 1)
- NFIA (nuclear factor I A)
- NPAT (nuclear protein, coactivator of histone transcription)
- NPR1 (natriuretic peptide receptor 1)
- NR1H2 (nuclear receptor subfamily 1 group H member 2)
- PAX3 (paired box 3)
- PDGFA (platelet derived growth factor subunit A)
- PEAK1 (pseudopodium enriched atypical kinase 1)
- PGGT1B (protein geranylgeranyltransferase type I subunit beta)
- PGR (progesterone receptor)
- PIK3CG (phosphatidylinositol-4,5-bisphosphate 3-kinase catalytic subunit gamma)
- PLD1 (phospholipase D1)
- PLK1 (polo like kinase 1)
- PPARG (peroxisome proliferator activated receptor gamma)
- PRKACA (protein kinase cAMP-activated catalytic subunit alpha)
- PRKDC (protein kinase, DNA-activated, catalytic subunit)
- PTEN (phosphatase and tensin homolog)
- PXDN (peroxidasin)
- RAPGEF2 (Rap guanine nucleotide exchange factor 2)
- RB1 (RB transcriptional corepressor 1)
- RECQL4 (RecQ like helicase 4)
- RFC4 (replication factor C subunit 4)
- RPS6KA1 (ribosomal protein S6 kinase A1)
- RPS6KL1 (ribosomal protein S6 kinase like 1)
- SEMA5B (semaphorin 5B)
- SIX4 (SIX homeobox 4)
- STK36 (serine/threonine kinase 36)
- TAF1L (TATA-box binding protein associated factor 1 like)
- TAOK1 (TAO kinase 1)
- TAOK3 (TAO kinase 3)
- TBCK (TBC1 domain containing kinase)
- TIE1 (tyrosine kinase with immunoglobulin like and EGF like domains 1)
- TNRC6B (trinucleotide repeat containing adaptor 6B)
- TP53 (tumor protein p53)
- TP63 (tumor protein p63)
- TRIM33 (tripartite motif containing 33)
- TRPS1 (transcriptional repressor GATA binding 1)
- TTN (titin)
- UBE3B (ubiquitin protein ligase E3B)
- VEGFC (vascular endothelial growth factor C)
- WDHD1 (WD repeat and HMG-box DNA binding protein 1)
- XPO4 (exportin 4)
- ZBTB16 (zinc finger and BTB domain containing 16)
